# PEX6

Organism: Homo sapiens
Source: Harmonizome dataset Pathway Commons Protein-Protein Interactions
Set type: interacting protein
Association: protein-protein associations from low-throughput or high-throughput protein-protein interaction data
Measurement: association by data aggregation

peroxisomal biogenesis factor 6. This gene encodes a member of the AAA (ATPases associated with diverse cellular activities) family of ATPases. This member is a predominantly cytoplasmic protein, which plays a direct role in peroxisomal protein import and is required for PTS1 (peroxisomal targeting signal 1, a C-terminal tripeptide of the sequence ser-lys-leu) receptor activity. Mutations in this gene cause peroxisome biogenesis disorders of complementation group 4 and complementation group 6. [provided by RefSeq, Oct 2008] (NCBI Entrez Gene Database, 5190)

Genes (14):
HNF4A, MAX, MYC, ONECUT1, UBC, RPS14, SMAD3, TAF1, PEX26, CERS2, UBD, RPL27A, ATF7IP, PEX1

Link: http://www.ncbi.nlm.nih.gov/gene/5190
